# MSMP

Organism: Homo sapiens
Source: miEAA, NPInter mature

microRNAs (2):
- hsa-miR-214-5p
- hsa-miR-665
